Transient aminoaciduria
Homo sapiens, Human Phenotype Ontology gene annotations

Identifier: HP:0008273
Parent terms: is a Aminoaciduria

Genes with this phenotype in their diseases (1):
- ALDOB (aldolase, fructose-bisphosphate B): hereditary fructose intolerance (OMIM:229600)
